mir204
Homo sapiens, Harmonizome dataset GeneRIF Biological Term Annotations

Set type: biological term
Association: gene-biological term associations from literature-supported statements describing functions of genes
Measurement: association by literature curation

Genes (13):
- ANKRD13A (ankyrin repeat domain 13A)
- BCL2 (BCL2 apoptosis regulator)
- CDC42 (cell division cycle 42)
- FOXC1 (forkhead box C1)
- ITGB1 (integrin subunit beta 1)
- MCL1 (MCL1 apoptosis regulator, BCL2 family member)
- MEIS1 (Meis homeobox 1)
- MEIS2 (Meis homeobox 2)
- MIR204 (microRNA 204)
- NRN1 (neuritin 1)
- SIRT1 (sirtuin 1)
- SNAI2 (snail family transcriptional repressor 2)
- TRPM3 (transient receptor potential cation channel subfamily M member 3)
